Disease: nephrotic syndrome type 22
Species: Rattus norvegicus
Database: Rat Genome Database disease ontology annotations
Description: A familial nephrotic syndrome characterized by onset of progressive kidney dysfunction in infancy, edema, hypoproteinemia, proteinuria, microscopic hematuria, effacement of the podocyte foot processes, glomerulosclerosis, and thickening of the glomerular basement membrane that has material basis in homozygous or compound heterozygous mutation in the NOS1AP gene on chromosome 1q23.3.
Identifier: DOID:0112268
Synonyms: NOS1AP-RELATED CONDITION; NPHS22
Parent terms: is a autosomal recessive disease; is a familial nephrotic syndrome
Evidence codes: ISO sequence orthology

Genes annotated directly (1):
- Nos1ap (nitric oxide synthase 1 adaptor protein): ISO from OMIM; ISO from ClinVar PMID:25741868
